# The non-proliferative nature of npictbs, Placentas

Organism: Homo sapiens
Source: singleCellBase
Tissue: Placentas

Markers, PMID 31829938 (4):
DDX3X, EIF1AX, PAGE4, XIST

Papers: Single cell transcriptional signatures of the Human placenta in term and preterm parturition
